PMC6954292 F1
Homo sapiens, Enrichr library PFOCR Pathways 2023

Study: PMC6954292
Set type: genes read from a pathway figure of a published paper
Resource: https://pfocr.wikipathways.org/

Genes (11):
- AKR1C21
- HSD3B2 (hydroxy-delta-5-steroid dehydrogenase, 3 beta- and steroid delta-isomerase 2)
- CYP17A1 (cytochrome P450 family 17 subfamily A member 1)
- AKR1C18
- HSD17B6 (hydroxysteroid 17-beta dehydrogenase 6)
- AKR1C2 (aldo-keto reductase family 1 member C2)
- AKR1C3 (aldo-keto reductase family 1 member C3)
- HSD3B3
- HSD3B6
- HSD17B2 (hydroxysteroid 17-beta dehydrogenase 2)
- HSD3B1 (hydroxy-delta-5-steroid dehydrogenase, 3 beta- and steroid delta-isomerase 1)
